# regulation of actin filament polymerization (GO:0030833)

Organism: Caenorhabditis elegans
Source: WormEnrichr library GO Biological Process AutoRIF Predicted zscore
Set type: genes predicted for the term from their co-expression with genes already linked to it

Genes (200):
C09G9.1, W04C9.4, trap-4, mrpl-17, plp-1, rab-35, ccz-1, his-74, mrpl-20, istr-1, mdt-28, W09G3.8, romo-1, cup-2, aipr-1, rpb-11, Y51H7C.7, guk-1, sgt-1, F56B3.11, let-607, Y66D12A.21, rnh-1.2, ubxn-4, sar-1,
sel-11, coa-3, C01G10.7, ZK632.9, mxl-2, rer-1, flcn-1, F29A7.6, Y22D7AL.10, slrp-1, tmie-1, fau-1, pfn-1, atg-3, JC8.4, daf-41, ddp-1, B0001.4, Y82E9BR.14, C36A4.4, ubc-13, arx-6, nmt-1, W08F4.3, set-29,
famh-136, lpd-2, gsp-1, elb-1, C16C10.1, his-71, arx-3, C33A11.2, Y73E7A.6, gcc-2, W05F2.3, rab-6.1, tomm-40, coa-5, praf-3, Y39A3CL.3, eral-1, Y53F4B.14, F53E10.6, tbca-1, fath-1, rab-5, F56A11.5, Y39A1A.3, F38A5.2,
sdhd-1, T20G5.9, ubxn-1, mage-1, Y48G1C.12, vps-37, H25P19.1, rps-27, ufm-1, K11H12.1, lbp-4, trpp-1, F56C11.3, F53F4.16, F35D11.4, T12D8.10, prdx-6, W04C9.2, Y57G11C.33, jamp-1, cks-1, C47B2.2, ufc-1, Y106G6H.8, Y54E10A.10,
Y37E11AM.2, cki-2, rnf-121, tag-281, F38B7.3, lsy-22, pas-6, trap-1, fdx-2, sqv-3, mrps-18A, hpl-1, mff-2, pyk-1, Y47D3A.20, apg-1, F27D4.7, F09G2.2, pqn-53, cyn-3, blos-7, csn-5, Y48A6B.3, cox-17, mrpl-55,
cni-1, fkb-2, pho-5, snr-5, dib-1, drap-1, hmg-20, B0546.4, F08G2.4, cey-1, unc-50, sec-61.B, elof-1, eri-3, rps-29, W03C9.5, cdc-42, snr-1, arx-5, zipt-11, hsb-1, mrpl-36, clic-1, C47G2.3, coq-3,
moa-2, znf-706, tram-1, rab-11.1, sao-1, tag-321, mlc-5, epn-1, F54B11.5, emc-6, pas-1, mrps-28, mrps-16, ZK484.3, Y49F6C.8, tac-1, arl-8, rpl-41.1, rft-2, F25G6.8, F56C11.5, ubc-20, C14A11.9, M02B7.7, let-60,
W02D9.2, pigc-1, pyp-1, rnf-5, sec-61.G, Y73B6BL.23, trap-3, cap-1, M02B7.2, F36D4.5, Y11D7A.10, rpl-37.2, nfyb-1, C14C11.7, vpr-1, Y54G11A.9, rpl-38, F35C11.5, nxt-1, C01G6.4, Y71F9AR.4, F37F2.2, Y66D12A.6, C24D10.6, F09E5.7
